Phenotype: abnormal circulating corticosterone level
Species: Mus musculus
Database: Mouse Genome Informatics, Mammalian Phenotype annotations of single-gene genotypes
Description: anomaly in the amount of the adrenocortical steroid in the blood that induces glycogen deposition and regulates sodium conservation and potassium secretion
Identifier: MP:0005345
Parent terms: is a abnormal circulating glucocorticoid level; is a abnormal corticosterone level
Child terms with annotated genes: increased circulating corticosterone level (50); decreased circulating corticosterone level (41)

Genes whose perturbation gives this phenotype (8):
- Avpr1a (arginine vasopressin receptor 1A): Avpr1a<tm1Gzt>/Avpr1a<tm1Gzt> PMID:16682631
- Crh (corticotropin releasing hormone): Crh<tm1Maj>/Crh<tm1Maj> PMID:7830793; Crh<tm1Maj>/Crh<tm1Maj> PMID:10098506
- Npy6r (neuropeptide Y receptor Y6): Npy6r<tm1Hhzg>/Npy6r<tm1Hhzg> PMID:24411939
- Nr3c1 (nuclear receptor subfamily 3, group C, member 1): Nr3c1<Gt(ESKN92)Hgs>/Nr3c1<+> PMID:18697839
- Ntrk2 (neurotrophic tyrosine kinase, receptor, type 2): Ntrk2<tm1Rohr>/Ntrk2<+> PMID:22232675
- Serpina6 (serine (or cysteine) peptidase inhibitor, clade A, member 6): Serpina6<tm1Tew>/Serpina6<tm1Tew> PMID:16980625; Serpina6<tm1.1Mmp>/Serpina6<tm1.1Mmp> PMID:20022933; Serpina6<tm1.1Mmp>/Serpina6<+> PMID:20022933
- Tlr2 (toll-like receptor 2): Tlr2<tm1Kir>/Tlr2<tm1Kir> PMID:15546996
- Ucn (urocortin): Ucn<tm1Abas>/Ucn<tm1Abas> PMID:17456638

Further genes annotated to more specific terms (81):
Acd Adcyap1 Agtr2 Apoe Armc5 Atp1a1 Avpr1b Cebpb Ciart Clock Cnr1 Crebrf Crhr1 Crtc2 Cyp11a1 Cyp11b1 Cyp11b2 Dbh Dhcr7 Dlg4 Drd2 Fkbp5 Ghr Gramd1b Gramd1c
Grid2 Gt(ROSA)26Sor Gtf2ird1 H6pd Hint2 hipr Hmgn1 Hmgn3 Hsd11b1 htd Htr2c Ifitm1 Il1b Ldlr Lep Lepr Lipc Mc2r Mchr1 Men1 Mpzl3 Mrap Ndufa1 Nlgn2 Nmu
Nnt Npy1r Npy2r Npy5r Pcmt1 Pdyn Pitpna Pla2g10 Plat Pomc Prlhr Prop1 Rai1 Samd1 Scg5 Selenom Slc23a2 Sst Star Tacr1 Tbx19 Tgfb1 Tmem35a Traf3 Tsc22d3
Ucn2 Vgf Wfs1 Whrn Zeb1 Zscan10
